Organism: Homo sapiens
Source: Gene Ontology annotations
Aspect: biological process
Evidence codes: IEA electronic annotation; ISS sequence or structural similarity

Genes annotated directly (6):
- CHRNA7 (cholinergic receptor nicotinic alpha 7 subunit): involved in, ISS (occurs in primary somatosensory area barrel field layer 2/3); IEA
- IGF2BP1 (insulin like growth factor 2 mRNA binding protein 1): involved in, IEA
- PHACTR1 (phosphatase and actin regulator 1): involved in, ISS; IEA
- PTN (pleiotrophin): involved in, ISS; IEA
- SULT4A1 (sulfotransferase family 4A member 1): involved in, IEA
- ZNF365 (zinc finger protein 365): involved in, ISS; IEA

Further genes annotated to more specific terms (3):
- NRP1 (neuropilin 1)
- SEMA3A (semaphorin 3A)
- TAOK2 (TAO kinase 2)

GO term: dendrite arborization
The process in which the anatomical structures of a dendritic tree are generated and organized into dendritic branches.
Identifier: GO:0140059
Parent terms: is a dendrite morphogenesis; is a neuron projection arborization
Child terms with annotated genes: basal dendrite arborization (3)
